nucleic acid binding
Mus musculus, miEAA, miRPathDB GO Molecular function mature

microRNAs (11):
- mmu-miR-654-5p
- mmu-miR-369-5p
- mmu-miR-7085-3p
- mmu-miR-511-5p
- mmu-miR-3080-3p
- mmu-miR-135b-5p
- mmu-miR-135a-5p
- mmu-miR-713
- mmu-miR-532-5p
- mmu-miR-5104
- mmu-miR-100-3p
